Disease: RBFOX2-related congenital heart disorder
Species: Homo sapiens
Database: GenCC gene-disease validity submissions
Identifier: MONDO:0100557

Genes (1):
- RBFOX2 (RNA binding fox-1 homolog 2): strong (autosomal dominant, PanelApp Australia) PMID:25205790 PMID:26785492
